# positive regulation of intestinal lipid absorption

Organism: Rattus norvegicus
Source: Gene Ontology annotations
Aspect: biological process
Evidence codes: IEA electronic annotation; ISO sequence orthology; ISS sequence or structural similarity

Any process that activates or increases the frequency, rate or extent of intestinal lipid absorption.

Genes annotated directly (1):
- Prap1 (proline-rich acidic protein 1): involved in, ISS; IEA; ISO

Further genes annotated to more specific terms (4):
- Soat2 (sterol O-acyltransferase 2)
- Cyp8b1 (cytochrome P450 family 8 subfamily B member 1)
- Lpcat3 (lysophosphatidylcholine acyltransferase 3)
- Enpp7 (ectonucleotide pyrophosphatase/phosphodiesterase 7)

Identifier: GO:1904731
Synonyms: up regulation of intestinal lipid absorption; up-regulation of intestinal lipid absorption; upregulation of intestinal lipid absorption
Parent terms: is a positive regulation of intestinal absorption; is a regulation of intestinal lipid absorption
Regulates: positively regulates intestinal lipid absorption
Child terms with annotated genes: positive regulation of intestinal cholesterol absorption (4)
